# LINC02353

Organism: Homo sapiens
Source: Enrichr library lncHUB lncRNA Co-Expression
Set type: genes whose expression correlates most with the named gene across public RNA-seq samples
Resource: https://amp.pharm.mssm.edu/lnchub/

Genes (100):
- ABCC5 (ATP binding cassette subfamily C member 5)
- ADAM20 (ADAM metallopeptidase domain 20)
- ADAMTS20 (ADAM metallopeptidase with thrombospondin type 1 motif 20)
- ADSS2 (adenylosuccinate synthase 2)
- BBS4 (Bardet-Biedl syndrome 4)
- BOLL (boule RNA binding protein)
- C12orf56 (chromosome 12 open reading frame 56)
- CBY2 (chibby family member 2)
- CCDC149 (coiled-coil domain containing 149)
- CCDC83 (coiled-coil domain containing 83)
- CCT6A (chaperonin containing TCP1 subunit 6A)
- CDK12 (cyclin dependent kinase 12)
- CDR1 (cerebellar degeneration related 1)
- CENPE (centromere protein E)
- CEP170 (centrosomal protein 170)
- CHCHD2 (coiled-coil-helix-coiled-coil-helix domain containing 2)
- CHIC2 (cysteine rich hydrophobic domain 2)
- CIP2A (cellular inhibitor of PP2A)
- CLCA2 (chloride channel accessory 2)
- CNGB3 (cyclic nucleotide gated channel subunit beta 3)
- COX20 (cytochrome c oxidase assembly factor COX20)
- CSAG2 (CSAG family member 2)
- CSAG3 (CSAG family member 3)
- DDIAS (DNA damage induced apoptosis suppressor)
- DESI2 (desumoylating isopeptidase 2)
- DPY19L2 (dpy-19 like 2)
- DRC8 (dynein regulatory complex subunit 8)
- DSC3 (desmocollin 3)
- DVL3 (dishevelled segment polarity protein 3)
- EIF4G1 (eukaryotic translation initiation factor 4 gamma 1)
- FAT2 (FAT atypical cadherin 2)
- FBXL20 (F-box and leucine rich repeat protein 20)
- FOXK2 (forkhead box K2)
- FRRS1 (ferric chelate reductase 1)
- FZD6 (frizzled class receptor 6)
- GARIN6 (golgi associated RAB2 interactor family member 6)
- GJB6 (gap junction protein beta 6)
- GJB7 (gap junction protein beta 7)
- GPX5 (glutathione peroxidase 5)
- GSX2 (GS homeobox 2)
- HEATR9 (HEAT repeat containing 9)
- HNRNPU (heterogeneous nuclear ribonucleoprotein U)
- IQANK1 (IQ motif and ankyrin repeat containing 1)
- IRF6 (interferon regulatory factor 6)
- LGI2 (leucine rich repeat LGI family member 2)
- LMLN (leishmanolysin like peptidase)
- LRRC69 (leucine rich repeat containing 69)
- LSG1 (large 60S subunit nuclear export GTPase 1)
- MAGEA2 (MAGE family member A2)
- MAGEA2B (MAGE family member A2B)
- MAGEA3 (MAGE family member A3)
- MAGEA6 (MAGE family member A6)
- MAGEA9B (MAGE family member A9B)
- MAPK6 (mitogen-activated protein kinase 6)
- MARS1 (methionyl-tRNA synthetase 1)
- MED1 (mediator complex subunit 1)
- METAP1 (methionyl aminopeptidase 1)
- NADSYN1 (NAD synthetase 1)
- NECTIN1 (nectin cell adhesion molecule 1)
- OR1J1 (olfactory receptor family 1 subfamily J member 1)
- OR2M5 (olfactory receptor family 2 subfamily M member 5)
- OR51Q1 (olfactory receptor family 51 subfamily Q member 1)
- OR52L1 (olfactory receptor family 52 subfamily L member 1)
- OR56A5 (olfactory receptor family 56 subfamily A member 5)
- OR56B4 (olfactory receptor family 56 subfamily B member 4)
- OR5M11 (olfactory receptor family 5 subfamily M member 11)
- OR5P2 (olfactory receptor family 5 subfamily P member 2)
- OR6C1 (olfactory receptor family 6 subfamily C member 1)
- OR6C70 (olfactory receptor family 6 subfamily C member 70)
- OR8D2 (olfactory receptor family 8 subfamily D member 2)
- OR9A2 (olfactory receptor family 9 subfamily A member 2)
- OR9K2 (olfactory receptor family 9 subfamily K member 2)
- PDGFRA (platelet derived growth factor receptor alpha)
- PEDS1 (plasmanylethanolamine desaturase 1)
- PERP (p53 apoptosis effector related to PMP22)
- POU6F2 (POU class 6 homeobox 2)
- PPFIA1 (PPFI scaffold protein A1)
- PRSS56 (serine protease 56)
- RBPJ (recombination signal binding protein for immunoglobulin kappa J region)
- RIC8B (RIC8 guanine nucleotide exchange factor B)
- SACK1B (scaffolding CK1 anchoring protein B)
- SDC1 (syndecan 1)
- SIX6 (SIX homeobox 6)
- SLC2A1 (solute carrier family 2 member 1)
- SLC38A2 (solute carrier family 38 member 2)
- SLC44A5 (solute carrier family 44 member 5)
- SMG7 (SMG7 nonsense mediated mRNA decay factor)
- SPIN2A (spindlin family member 2A)
- SPRTN (SprT-like N-terminal domain)
- TBX10 (T-box transcription factor 10)
- TDG (thymine DNA glycosylase)
- TMTC3 (transmembrane O-mannosyltransferase targeting cadherins 3)
- TP63 (tumor protein p63)
- TXNDC8 (thioredoxin domain containing 8)
- WNT7B (Wnt family member 7B)
- YWHAZ (tyrosine 3-monooxygenase/tryptophan 5-monooxygenase activation protein zeta)
- ZAN (zonadhesin)
- ZCCHC4 (zinc finger CCHC-type containing 4)
- ZDHHC13 (zDHHC palmitoyltransferase 13)
- ZP1 (zona pellucida glycoprotein 1)
